microRNA set: positive regulation of wound healing
Species: Homo sapiens
Database: miEAA, miRPathDB GO Biological process mature

microRNAs (9):
- hsa-miR-625-3p
- hsa-miR-30a-3p
- hsa-miR-145-5p
- hsa-miR-224-5p
- hsa-miR-146a-5p
- hsa-miR-3690
- hsa-miR-204-5p
- hsa-miR-205-5p
- hsa-miR-139-5p
